# myopathy (part 1 of 2)

Organism: Homo sapiens
Source: Harmonizome dataset DISEASES Text-mining Gene-Disease Association Evidence Scores
Set type: disease
Association: gene-disease associations from automated text-mining of biomedical literature
Measurement: association by text-mining

A muscular disease in which the muscle fibers do not function resulting in muscular weakness. (Experimental Factor Ontology, EFO_0004145)

Genes (3323):
DMD, SMN2, DAG1, SMN1, PMP22, DMPK, DYSF, LAMA2, MPZ, MTM1, MUSK, UTRN, EMD, RYR1, MSTN, CAPN3, GJB1, SGCA, MBNL1, GNE, CNBP, PABPN1, FKTN, PIK3C2A, FBXO32,
LMNA, FKRP, TTN, SCN4A, CAV3, NEB, MYOD1, SGCD, CLCN1, SGCG, NAIP, DNM2, MB, CACNA1S, GAA, MYOT, VCP, CELF1, CACNA1A, SELENON, GDAP1, MYOG, POMT1, ACHE, POMGNT1,
ACTA1, KCNA1, MTMR2, CHRNA1, DUX4L6, GK, COL6A2, RAPSN, HARS1, MFN2, DNAH8, SGCB, CHRNE, CRYAB, TPM1, CD4, IGHMBP2, COL6A3, POMT2, IGF1, DUX4L8, DOK7, TPM2, ANO5, MYH6,
CAMP, BCHE, COL6A1, CASQ1, SLCO1B1, EGR2, TPM3, SIX5, AMPD1, GARS1, MYF5, LAMP2, SSPN, PFKM, ATP2A1, CKM, MYH7, PLEC, PYGM, FIG4, AR, PRX, FRG1, CRP, CASQ2,
HSPB8, INS, AARS1, PYGB, PYGL, NEFL, MGAT4C, TRIM32, MBNL2, APOC2, SBF2, ITGA7, POMC, CST7, YIPF1, TNF, HMGCR, DDX20, CHRND, CS, POLG, GOT1, ETFDH, GOT2, MTMR1,
TAFAZZIN, MYH2, SH3TC2, HSPB1, PAX7, CHRNB1, DMWD, TRIM72, LAMB2, MYOF, ISCU, TWNK, PKLR, DES, COIL, GNRH1, LITAF, CHRNA4, BIN1, TARS2, ELP1, TNNT2, PNPLA2, CFL2, PKM,
LRP4, TNNT1, PGAM2, LDB3, APPL1, CAVIN1, MYF6, GEMIN6, CAPN2, AKT1, IL6, AGL, HNRNPA1, ALPP, TRIM63, ALPL, TGFB1, ALPG, TRPV4, ALB, HLA-DRB1, HLA-B, TAC1, DTNB, GEMIN5,
MBNL3, FHL1, NCAM1, GEMIN7, SOD2, TRIM21, HTR3A, DUX4L9, CKMT2, MATR3, SBF1, COLQ, YARS1, RYR2, FST, FLNC, OMG, ACADVL, CD79A, SNTA1, BPGM, SIL1, BAG3, FRG2, KCNA4,
MEGF10, VCL, STRAP, CEBPD, TNFRSF1B, GPX1, SCN8A, IL1B, QDPR, PGAM1, GTF2H2, AQP4, GPX5, GLB1, NR0B1, GPX4, SYNE1, FOXO1, CD68, MTOR, FGD4, CKMT1B, CAST, SLC25A4, CA3,
CKMT1A, PRF1, AMPH, HLA-DQA1, ACTN2, INSR, SPTB, BICD2, CKB, SUN1, NMT1, DNAJB6, FOXO3, SCN3A, NR3C1, BSCL2, LMNB1, GEMIN4, BANF1, HSPG2, EIF6, SNRNP70, SGCE, MYBPC1, MTMR14,
LIX1, TRPC1, SYNM, SULT2B1, STIM1, CTSB, PDLIM3, KCNJ2, PGK1, CPT2, PPIG, RO60, XK, HLA-A, ANKRD2, COQ2, GBE1, CHAT, TRIM24, MAP1B, CDC42, CASP3, KEL, ACP3, TARS1,
MYOZ1, CACNB4, SLMAP, F8, DYNC1H1, ACTG1, MYEF2, UBE2H, COX10, KIF1B, MFN1, SIK1, ANK1, NDRG1, CTSL, LARGE1, CRH, CTSS, GEMIN8, FOXP3, LMNB2, SNTB1, MYH4, TCAP, KCNE3,
GATM, LEMD3, IL2, ICAM1, PTH, KBTBD13, IL15, GHRL, TIA1, CAT, MYL1, GFPT1, TMPO, SHC2, PLS3, ACTB, MAG, DCN, SLC22A5, SNTB2, PLEK, PRKN, FRG2B, CRAT, ZPR1,
CTLA4, HSPA4, MEF2C, NPS, B3GALNT2, TNFSF13B, CYP3A4, CELF2, MGAM, DCTN1, CTRL, HNRNPC, VAC14, HACD1, MTMR3, CALM3, DCD, CALM2, FKBP14, SECISBP2, HLA-C, SERF1A, SERF1B, INF2, AIRE,
TFAM, CALM1, FBXO40, SACS, TNNT3, SOX1, YARS2, MAPT, GMPPB, NGF, MGAT5, TARDBP, RAB4A, GYS1, ACE, NOTCH1, AHNAK, CYP2D6, MYH3, CRPPA, CAV1, NARS1, AGRN, PAX3, ORAI1,
RING1, CMYA5, EIF4EBP1, LY86, SRP54, HNRNPDL, ELAVL2, EIF3F, SCO2, HSPB2, LARGE2, ETFB, FN1, SAMD4A, CHKB, LMOD3, SELENOS, MUC1, COMT, DGUOK, CHKA, PLN, CYP2D7, TNNI2, LEP,
TRH, HSPB6, TRDN, TNNI3, ATXN3, B3GAT1, FBLL1, ELAVL3, CHODL, AFF2, RDH11, CTSD, DPM3, CCL2, SMUG1, MYOM1, MYH8, PUS1, MYH1, BGN, FKBP1A, RYR3, ELAVL4, HMGA2, NT5C1A,
VWF, CALD1, ATP2A2, SOX10, RXYLT1, ABHD5, IL1A, BAX, OMD, FUS, ZFP64, CYP2C9, PRR20C, PRR20E, MYOM2, TUBBP5, TUBBP1, UBE2E2, APP, ANKRD1, UBE2S, NEK6, EGFLAM, HDAC9, LHB,
UBE2D4, GZMB, MBP, NPLOC4, PRR20A, SMNDC1, SRSF1, SST, LTBP4, HLA-DQA2, SLN, CNTF, KCNAB1, PPARGC1A, PIKFYVE, SNRPD1, PPIF, SYT1, GSN, CYBB, IFNA1, TTR, CALCA, SNRPA, KCNJ12,
ACVR2B, MRI1, CELF4, DUXA, MIR133B, HTT, CD5, APOE, USP19, PTPN22, DPAGT1, MTMR6, CD19, GAN, PLS1, PSMB8, GFAP, CCL21, VPS13A, MNX1, LDHA, BNIP3, TRIM33, CD34, TMEM11,
CD3E, GJC3, TEKT3, HRAS, BDNF, THAP1, TRA2B, SETX, TSKU, SQSTM1, CHRNG, FTH1, AGPAT2, UPF1, MMP9, PGR, CD59, IL4, AMPD3, MMP2, FGF2, CACNB2, MYL2, DRP2, TP53,
UCP3, BBOX1, PHKA1, CD55, PAMR1, FTL, KCNN3, ABRA, PIK3C3, CCDC78, EXOSC2, DPYSL5, SLCO2B1, ACTC1, TK2, CXCR3, MYPN, AKAP12, HADHA, TAF11, TRPV2, HEXA, COQ9, TRPC3, XIRP2,
ANK2, ST14, IL2RA, FAM111B, ENO3, C16orf82, PRPS1, CTDP1, HBA2, ACO2, IFIH1, DNAJB1, TMEM254, PLAC9, DYDC2, DYDC1, SRL, UBE2E1, TPP2, MMD, GDAP1L1, GCH1, COL13A1, MEF2A, GGT1,
FEN1, C3, ACKR1, CD80, IARS1, BCS1L, GAD2, HSPD1, COG2, G6PD, DCTN4, LYZ, SURF1, ALG1, SIRT1, IL1RN, ENO2, AKIRIN1, WFIKKN2, SULT2A1, ACADS, SPP1, EIF4G1, COMP, PARVB,
UBE2E3, IGFBP3, CXCL10, F3, MEGF11, TNFRSF12A, KCNA2, RPS6, FRY, YIPF7, DHTKD1, HLA-DPB1, HPX, CXCR5, GSR, GJA1, IL17A, MX1, ARHGEF10, LMO7, KIF21A, TEAD2, LAMP3, EEF1A2, CFL1,
RNASEH2A, PPARG, CDC42BPA, FMR1, OTC, RPS6KB1, TXLNB, APOB, COL12A1, USP14, UBE2G2, LAMP1, IFNB1, PRL, TRMU, PRRT2, CARM1, MLC1, SGCZ, PPARA, COL4A1, DECR1, TYMP, AK1, HDAC6,
FGF1, CNDP1, OBSCN, IL10, ERCC1, TRIM55, SUGP2, ZNF37A, CBS, CNEP1R1, CXCL13, FDX2, DDX19B, ELAVL1, DDIT4, JUN, DPM1, POMK, NPY, ETFA, PCNA, TNC, BGLAP, B2M, SRSF9,
TF, RAB35, NTF3, HDAC4, CLMN, NOS3, TLR4, CIDEC, TLR3, MYL3, IL1RAPL1, CDRT15, SRRM2, SRSF2, NGFR, PTPMT1, CTSC, CD163, MYBPH, CD44, EXOSC3, HTRA2, CSN1S1, IRS1, VCAM1,
GDNF, GPX3, COX4I1, LAMA4, DDX47, TNFRSF1A, MMP3, PDE5A, MFF, XG, HSPB3, LDHAL6A, UBA1, ATIC, MDH2, UCN, NPTX2, GNB4, PRKCG, SLC1A3, IGFN1, SELENOW, NEURL2, AHNAK2, ADRA1D,
PTBP1, MSH3, ESR1, SPATA18, SH2D4B, MAP4, ITPR1, KTN1, C9orf72, TSPO, PHAX, DNAJC11, SDF4, PNMA2, VRK1, MDH1, B3GNT1, GHRH, C9, SPTLC1, SIMC1, TRIM43, GARIN3, DDX46, COL6A6,
PRTN3, OAT, NFKBIA, MPO, H6PD, GAPDH, FLNA, STAC3, POLG2, HK1, PNKD, CCN2, TNXB, RRM2B, CLEC4C, AVP, PEPD, MID1IP1, CYP2C8, TMEM43, CCL19, LDHAL6B, TRPM4, UBE2T, ADRB2,
SLC38A2, CFAP126, NRAP, ATG12, TNXA, AMELY, SYP, AGRP, SUCLA2, CENPB, UBE2A, NID1, ZKSCAN7, HTN3, ADAM12, MAP2, ERC1, HTR1A, GSTA3, ASH1L, GSTA2, LY96, NT5E, GSTA4, F2,
CDK5, CTDNEP1, TRIM17, CDC42BPG, HLA-DQB3, NOL6, ATG7, UBE2I, OTOF, MTMR12, ASPSCR1, IVL, CMAHP, HSPA8, GSTA1, KLF15, NAV1, ZNF875, ICOSLG, SERPINA1, XIAP, CXCL9, CD276, GNB1, HMGB1,
COL4A2, GYG1, HRC, DCP1B, COX18, TPRKB, CD40LG, ATP1A2, GLUL, BTNL2, TSHR, ITPR3, CANX, DRD2, AMELX, LBR, LOX, NFATC1, ANO10, DPP7, TLL2, PIK3R4, ZFX, RAP2B, COL6A5,
NEDD4, ZSCAN12, HLA-DMA, NOL8, LSM4, ERC2, TOR1AIP1, BCAM, USPL1, HNRNPR, SCO1, TNPO3, TRIM71, AGK, YAF2, TBC1D5, RIPK4, KDSR, NF1, CCL3, PVALB, CSRP3, OR2M3, CD58, MSH2,
B3GALNT1, ZNF274, HADH, HNRNPA2B1, PDSS2, MYOCD, DNTT, CD40, TFEB, MRPS16, KLHDC10, CIT, ZFY, LAMA5, UBE2K, CD86, MMD2, CACNA1D, YY1, GPHN, MAPK14, BECN1, CADM4, MRPL49, TSPAN14,
C4A, FOS, AAAS, FXN, PTPN11, IGF2, NES, CHD4, CD69, GJC2, MYBPC3, CNTN1, QARS, DEXI, HSPB7, CTSA, LPIN1, CASP8, RAB3A, TGFBI, CCR3, CHCHD10, TDRD3, PLEKHG5, LRBA,
FOXP2, HLA-DRB4, BCL2, PTPN3, CCL4, LCK, MUL1, HLA-DRB3, PLIN1, EIF2S1, F9, GZMH, PITX1, SMG1, SRY, WDFY2, KCNQ3, IGFBP5, LPL, UBE2L3, NAP1L1, UCP1, MYRF, FSD2, ACYP1,
HMGB2, ALG14, FGF21, LAX1, LDHB, SELENOK, MAP1LC3B, H3-7, PTPRD, STAT3, UBE2D2, CD83, CR1, HLA-E, ISG15, HNRNPLL, TRPC6, H3-3B, H3-3A, RPL14, TMED2, MPIG6B, ANO2, M6PR, BAG6,
AVL9, BCO1, THBD, GUSB, SELE, ZNF629, ZNF569, ZNF763, ZNF501, C1QBP, HADHB, SRF, MYBPC2, GCG, ADGRL3, HSP90AA1, PNPLA6, LSM6, PSMD4, AMFR, U2AF2, KCNJ10, PTEN, P2RX2, NKX6-2,
MLIP, S100A9, ZNF354B, KLHL2, TYRO3, TLR9, ALDOA, ZNF44, UBXN6, SMARCA4, FSTL3, NFASC, UBE2N, SRC, RIPOR2, HGS, PROM1, NDUFB8, GABARAPL1, TACR1, FBXO38, DDX5, GLRX5, BOD1, STAU1,
PTPN12, LGALS1, CCR5, TG, BCL6B, MT-ATP8, SOD1, COL22A1, PRMT5, RBKS, KCNA6, SNRNP27, RNF10, SNRPD2, MORC3, SAR1A, LAS1L, MAN1C1, ATXN2, TNFRSF11A, FICD, DRD3, EIF4E, CHRAC1, CSF2,
SYT14, LIPE, BMP4, FASLG, B4GALNT2, CHST11, PPP6R2, SPARC, PLA2G6, EEA1, CTF1, RAB1B, SELENOO, ABT1, EID2B, JPH1, MBD3L2, SMARCA2, CYP21A2, NBR1, GATA2, TMOD4, PSMA4, SOX6, GPR162,
ITGAM, PGM5, LTA, GMEB1, OPRM1, SLC12A6, XIRP1, KCNQ2, GAMT, VKORC1, SLC25A20, PER1, MAMSTR, KARS1, RNF5, LAMA1, RBCK1, HCRT, SMAD2, CELSR3, NAA60, ADA, STAU2, SLC25A6, SMG8,
ARF3, STAT1, NT5C, SGO2, TOP1, NDUFA5, CALR, INSL6, SRPK3, SYT7, PRMT3, COL15A1, DICER1, CNTN2, LDHC, CHST10, TRAF6, RSPH6A, TRAC, CYP2A13, SLC6A4, APOC1, MYL12A, EEF1A1, SMAD3,
STAT4, SYT2, AKAP1, FBXW2, HLA-DRB5, SDK2, NAXE, MYH13, PMS1, FDFT1, SCN5A, ZYX, CACNA1B, FBN2, IL17B, ARHGDIB, ACYP2, CRYM, NPPB, NPPA, ADRB1, TNNI1, PKP2, DSP, GATA4,
JUP, MYOZ2, CXADR, TIMP1, REN, SARDH, RBM20, MMP1, TMEM70, ETV3, ADM, DSG2, NDUFA1, FIP1L1, JPH2, DTNA, EDN1, PRKAG2, CA5B, AGT, MTERF1, ITGB1BP2, PLAT, AGTR1, NEXN,
FABP3, CD36, DSC2, TXN, ITGA2B, CMA1, CYP11B2, ATP11A, VASP, KNG1, DARS2, DMGDH, IRF6, ACE2, CXCL8, CXCL12, NEBL, ADCY2, THBS4, AMH, KLHL17, MYL12B, UBR5, ATP2C1, KCNJ8,
SLC8A1, APEH, SCARB1, VEGFA, PDGFRA, HBD, PLG, SCARB2, LARS2, LARS1, KCNJ11, APOA1, TPTE, LPA, APOA2, HCN4, SERPINF2, TIMP4, CD1C, HLA-DOB, SAE1, GLA, CAVIN4, EDNRA, PC,
ILK, THY1, UBA2, SIX4, SERPINC1, GNAQ, ALDH2, F7, SERPINE1, SELP, MGAT5B, ALMS1, EXTL1, MYD88, PRRC2A, SIRPA, ATP12A, ATP4A, CETP, TLR2, MN1, MYL11, GRB2, APOC3, NPPC,
PCOLCE, FHOD3, DSC3, IFNA6, GSK3B, MYLK, F2R, TMSB4X, LIPC, NOS2, ABCC9, MMP13, FPGT, CUX2, TSFM, SPAG5, ANXA5, RNASE3, THBS1, UBAP1, PNLIP, DOLK, NKX2-5, PON1, KCNE4,
SPIC, KCNA5, GDF15, AHSG, KCNQ1, ACAD9, IFIT3, INA, ELANE, GJA5, IGLV2-8, AIFM1, FASTKD2, IL18, CACTIN, LDLR, PPBP, CST3, KCNE5, PIDD1, CYP2C19, CRIP3, TIMP2, PCBP2, PLA2G7,
IGLV2-14, KLK1, ISM2, ADRA1B, PLCL1, PCSK9, MYDGF, PCLAF, HBA1, LATS2, DPM2, FASTKD3, PPP3CB, F5, MTHFR, NCBP1, COX15, MME, EFS, HLA-DQB1, FHL2, KCNH2, PAPPA, ITGB3, FBN1,
PLA2G1B, GAP43, GRK2, CHML, IRF7, MMP14, CCR2, PF4, RETN, DNAJC19, TNFSF8, NR3C2, PTGS2, APLNR, OR5AC2, MGP, ITGA2, PROS1, BCL2L1, HP, SCGB1D2, GOLPH3, PALLD, HPR, CDH2,
ARIH2, OPN3, CD3D, CMAS, PDIA3, TFPI, DMBX1, MTTP, VDAC1, MLLT1, SMARCA5, UBL4A, NDUFS7, TIMP3, HFE, LRRC10, OLR1, HLF, RGS18, HMOX1, TRPV1, CTNNA2, SHOC2, PTGS1, ANGEL1,
RNASE2, FUT2, LIMS2, ELOVL7, CCL18, LCAT, ADAMTS1, APOA5, PLAU, P2RX1, MIR146A, MBTPS1, MPV17, ADO, ATP5PO, FKBP1C, RNF135, FASTKD1, EMX2, RRM2, GJC1, HBB, FBXL4, WWP1, ABCA1,
DDX60, NONO, LIMS3, COA5, PTPRB, MRPL43, EPO, ADAM28, PMM2, TNFRSF11B, RARS2, GP6, F12, MRC1, CD70, SHBG, NDUFS4, COA6, COMMD4, DLD, SYT3, TNFSF9, SAA1, PHB2, KIF6,
LHFPL3, CHRM2, PER3, GPR50, PGF, SSNA1, USF1, KDR, TLR8, WNT5B, NDUFA8, CCL5, CCR1, HIF1A, NDUFAF1, DLL1, SEBOX, NDUFAF4, PRMT1, GATAD1, MEGF6, SELL, ESR2, LILRP1, MCAM,
BTD, KCNE2, PLOD3, LGALS2, MYLK4, BMP10, SPSB1, DCAF5, SULT4A1, PHB1, FRMPD1, ANXA6, POU2F3, ANGPT1, OBSL1, COL1A2, KCNE1, TFB2M, ORC5, SOS1, NFKBIL1, SPAG1, PON2, CCL8, CLCN3,
PABPC1, KCNN2, PHGDH, KCNIP2, LY6D, CYP1A2, MLX, KCNN1, CYGB, PFKFB3, EDA, HFM1, PTPRZ1, MIB1, HNRNPK, AMD1, THUMPD1, GZMA, NDUFS2, NPR1, MAP7, AVPR2, HOXC11, PRSS21, CHD1L,
PPT1, RAVER1, CTNS, NOX4, GUCY2C, SCAI, NFATC4, ALOX5AP, NCAN, NDUFV2, MLF1, UCP2, IL12RB1, OGDH, PLCE1, PTGES, ZFAT, PRIMA1, OCM2, SLC39A2, SUCLG2, DYNLT1, IRF2BPL, P2RX3, NRG1,
CYP2E1, CP, GRN, CDH5, ILF3, CD1D, WASH7P, PTGIR, KCNJ14, CREB1, DSE, PCP4, UTS2, STX17, IL5, WASHC1, TBX20, PRAC1, SCN1B, KMT2A, WASH6P, CPB2, FANCB, OPA1, PTGDS,
NDUFB10, PER2, AQP7, CSN3, GLS, TBX5, LEPR, CD63, EIF1AY, MRTFA, FGB, ACTN1, JDP2, ADORA1, SOAT1, ADRA2C, ERBB4, PARP1, PSMA6, TBXAS1, PHACTR1, NDUFAF2, F10, BBS2, MPI,
PTMS, SOX8, SSBP3, CYBA, SAMD11, COQ7, FARS2, RAC3, GFM1, GJA4, BLK, GNB3, IKBKG, ADH1A, COX5A, DPP4, DAXX, RAC1, GZMM, ABCC6, OPA3, MYH7B, APOA4, KCNJ13, FGD1,
PSRC1, ERAS, GP1BA, C5AR1, SAA2, CELSR2, HDAC5, ADGRG2, RHD, LDLRAP1, IGLV5-48, CALR3, CCL13, PDGFC, RBFOX1, MIR31, MYH11, KIF4A, CSPG4, MRS2, CHD3, SRP72, FAT1, TXNL4B, CREM,
BTN2A1, DDIT3, ACOT7, TBXA2R, CEL, MAD2L2, GLE1, TNMD, TFDP3, ECE1, CD7, IFNA13, SORT1, KCNQ5, DAND5, KCNMA1, SMAD7, ZNF667, TERF2, NCR3, BNIP3L, HOXD4, S100A8, ATP6V1G2, SCX,
SELPLG, COQ4, PLXND1, EPX, CAMK2B, ASIC3, HOXA10, CXCL11, CTBP2, NPRL3, OR10K2, SNW1, HOXA11, ESAM, IL6R, MED12, OR10T2, HCN2, PSMB10, CARD17P, ROCK1P1, SOD3, GCNA, NDUFS8, KIT,
TMEM126A, MEF2D, MIF, AMY2A, PLTP, FBXL20, PLA2G2A, FLT1, HOXD3, TFAP2B, ARL6IP5, JAK2, PLA2G10, GPANK1, NTSR1, ADH1B, LCN2, MMP8, CYP4V2, PON3, APOH, PROCR, PTGIS, TRIP12, NDUFB11
